# KOSC-2

Organism: Homo sapiens
Source: Harmonizome dataset Sanger Dependency Map Cancer Cell Line Proteomics
Set type: cell line
Association: gene-cell line associations by differential expression of genes across cell lines
Measurement: protein expression by mass spectrometry

Higher abundance (97):
ABCC1, AHCTF1, ALDH3A2, ANKRD54, ARL6IP6, ATP2A2, BANF1, BCL2L13, C20orf204, CCDC170, CCNYL1, CD47, CDH3, CEBPZ, COG1, COL17A1, COMTD1, CTNNA2, CTNND1, DDX18, DDX20, DDX27, DDX47, DIAPH3, DSG2,
DSP, ESRRA, FTSJ3, HMGA1, HNRNPL, ITGA6, JAM3, JUP, KRT1, KRT15, KRT2, KRT5, LENG1, LMNB2, MMS19, MPHOSPH10, MROH6, MTMR11, MYO1B, NEDE, NEO1, NKRF, NOC2L, NOC3L, NOL6,
NOP2, NUP205, NUP35, NUP98, OR4E2, PABPN1, PDCD11, PIH1D1, PISD, PKP2, PKP3, PLRG1, PLXNB2, PRAMEF7, PRKCD, PROM2, PRPF19, PTBP3, RAB1B, RAB6A, RAB7A, RBM14, RBM34, RCC1, RRP12,
RSF1, SART1, SEH1L, SF3B2, SF3B4, SLC1A5, SLC3A2, SLC6A16, SLC7A5, SMARCA5, SUN2, SUN5, THRAP3, TMEM123, TNFAIP2, TOR1B, TRA2B, TRABD, TRMU, UBTF, UPF3B, VGF

Lower abundance (99):
- TOM1L2 (target of myb1 like 2 membrane trafficking protein)
- TTC1 (tetratricopeptide repeat domain 1)
- RBM33 (RNA binding motif protein 33)
- COG7 (component of oligomeric golgi complex 7)
- UBE2L3 (ubiquitin conjugating enzyme E2 L3)
- SNX1 (sorting nexin 1)
- AFF2 (ALF transcription elongation factor 2)
- HSPA4 (heat shock protein family A (Hsp70) member 4)
- CUL2 (cullin 2)
- SNX5 (sorting nexin 5)
- PSMF1 (proteasome inhibitor subunit 1)
- CKS2 (CDC28 protein kinase regulatory subunit 2)
- SH3BP4 (SH3 domain binding protein 4)
- CLK3 (CDC like kinase 3)
- PFDN1 (prefoldin subunit 1)
- MRI1 (methylthioribose-1-phosphate isomerase 1)
- CAP2 (cyclase associated actin cytoskeleton regulatory protein 2)
- BAG1 (BAG cochaperone 1)
- CTDSP1 (CTD small phosphatase 1)
- MAT2B (methionine adenosyltransferase 2 non-catalytic beta subunit)
- ACO1 (aconitase 1)
- CNOT3 (CCR4-NOT transcription complex subunit 3)
- GLOD4 (glyoxalase domain containing 4)
- PDSS2 (decaprenyl diphosphate synthase subunit 2)
- WASL (WASP like actin nucleation promoting factor)
- NIT2 (nitrilase family member 2)
- DDAH2 (DDAH family member 2, ADMA-independent)
- ISOC1 (isochorismatase domain containing 1)
- KLHL40 (kelch like family member 40)
- GEMIN5 (gem nuclear organelle associated protein 5)
- CIAPIN1 (cytokine induced apoptosis inhibitor 1)
- NAF1 (nuclear assembly factor 1 ribonucleoprotein)
- OGFR (opioid growth factor receptor)
- SH3GLB1 (SH3 domain containing GRB2 like, endophilin B1)
- TBCE (tubulin folding cofactor E)
- NUDCD2 (NudC domain containing 2)
- DNAJA1 (DnaJ heat shock protein family (Hsp40) member A1)
- HSCB (HscB mitochondrial iron-sulfur cluster cochaperone)
- UBE2V2 (ubiquitin conjugating enzyme E2 V2)
- TWSG1 (twisted gastrulation BMP signaling modulator 1)
- RNGTT (RNA guanylyltransferase and 5'-phosphatase)
- PLEKHA1 (pleckstrin homology domain containing A1)
- SUMO2 (small ubiquitin like modifier 2)
- MRPL20 (mitochondrial ribosomal protein L20)
- ECHDC2 (enoyl-CoA hydratase domain containing 2)
- LARP1 (La ribonucleoprotein 1, translational regulator)
- ARL2 (ARF like GTPase 2)
- MLKL (mixed lineage kinase domain like pseudokinase)
- RAP1GDS1 (Rap1 GTPase-GDP dissociation stimulator 1)
- CEP57 (centrosomal protein 57)
- CNTRL (centriolin)
- SLC4A1AP (solute carrier family 4 member 1 adaptor protein)
- RPS6KA1 (ribosomal protein S6 kinase A1)
- GALNT6 (polypeptide N-acetylgalactosaminyltransferase 6)
- GNL3L (G protein nucleolar 3 like)
- UBQLN2 (ubiquilin 2)
- HEBP2 (heme binding protein 2)
- MSL1 (MSL complex subunit 1)
- DTYMK (deoxythymidylate kinase)
- RBM5 (RNA binding motif protein 5)
- TDP2 (tyrosyl-DNA phosphodiesterase 2)
- SP110 (SP110 nuclear body protein)
- ACP1 (acid phosphatase 1)
- HAGH (hydroxyacylglutathione hydrolase)
- NDUFA3 (NADH:ubiquinone oxidoreductase subunit A3)
- RABEP2 (rabaptin, RAB GTPase binding effector protein 2)
- HMGCS1 (3-hydroxy-3-methylglutaryl-CoA synthase 1)
- GEMIN6 (gem nuclear organelle associated protein 6)
- MSRB3 (methionine sulfoxide reductase B3)
- DIAPH2 (diaphanous related formin 2)
- CDC26 (cell division cycle 26)
- NOTCH3 (notch receptor 3)
- CUL5 (cullin 5)
- RABGGTB (Rab geranylgeranyltransferase subunit beta)
- DNPEP (aspartyl aminopeptidase)
- POLR3A (RNA polymerase III subunit A)
- TDRKH (tudor and KH domain containing)
- TAPBPL (TAP binding protein like)
- PFDN4 (prefoldin subunit 4)
- SKIC2 (SKI2 subunit of superkiller complex)
- C5orf24 (chromosome 5 open reading frame 24)
- HIF1AN (hypoxia inducible factor 1 subunit alpha inhibitor)
- GPR45 (G protein-coupled receptor 45)
- TRPC3 (transient receptor potential cation channel subfamily C member 3)
- MAGEA1 (MAGE family member A1)
- AMDHD2 (amidohydrolase domain containing 2)
- AAMP (angio associated migratory cell protein)
- SEC11C (SEC11 homolog C, signal peptidase complex subunit)
- DCAF8 (DDB1 and CUL4 associated factor 8)
- NIT1 (nitrilase 1)
- PPP5C (protein phosphatase 5 catalytic subunit)
- CDK12 (cyclin dependent kinase 12)
- BCKDHA (branched chain keto acid dehydrogenase E1 subunit alpha)
- ENSA (endosulfine alpha)
- NUBP2 (NUBP iron-sulfur cluster assembly factor 2, cytosolic)
- ABAT (4-aminobutyrate aminotransferase)
- C9orf78 (chromosome 9 open reading frame 78)
- CWF19L2 (CWF19 like cell cycle control factor 2)
- SEC31A (SEC31 homolog A, COPII component)

Link: https://cellmodelpassports.sanger.ac.uk/passports/SIDM00603
